# interleukin-4 receptor activity

Organism: Homo sapiens
Source: Gene Ontology annotations
Aspect: molecular function
Evidence codes: IBA biological aspect of ancestor; IDA direct assay; NAS non-traceable author statement; TAS traceable author statement

Combining with interleukin-4 and transmitting the signal from one side of the membrane to the other to initiate a change in cell activity.

Genes annotated directly (2):
- IL2RG (interleukin 2 receptor subunit gamma): contributes to, TAS PMID:8266078
- IL4R (interleukin 4 receptor): enables, IDA (part of interleukin-4-mediated signaling pathway) PMID:10219247; TAS PMID:2307934; IBA

Complexes and other annotated entities (2):
- Interleukin-4 receptor-ligand type-2 complex: enables, NAS PMID:18243101
- Interleukin-4 receptor-ligand type-1 complex: enables, NAS PMID:18243101

Identifier: GO:0004913
Synonyms: IL-4 receptor activity; IL-4R
Parent terms: is a cytokine receptor activity
